Organism: Mus musculus
Source: miEAA, miRBase Cluster precursor

microRNAs (4):
- mmu-mir-7214
- mmu-mir-7216
- mmu-mir-7217
- mmu-mir-7218

microRNA set: chr17 27317035 27358155
